Structure: cardiogenic mesoderm
Species: Drosophila melanogaster
Database: Alliance of Genome Resources curated wild-type expression
Description: Dorsal-most region of the trunk mesoderm that gives rise to the dorsal vessel (Campos-Ortega and Hartenstein, 1997). It forms a leading edge as the invaginated trunk mesoderm spreads from ventral to dorsal (Campos-Ortega and Hartenstein, 1997). The left and right regions eventually fuse at the dorsal midline and their cells differentiate into cardioblasts and pericardial cells (Campos-Ortega and Hartenstein, 1997).
Identifier: FBbt:00005541
Synonyms: cardiac mesoderm; CardMes; CardMesP2; mesodermal crest; P2 CardMes
Parent terms: is a developing embryonic structure; is a anlage; part of trunk mesoderm; part of late extended germ band embryo

Genes expressed here (71):
- apt (apontic): (embryonic stage 12, RNA in situ); (embryonic stage 11, RNA in situ)
- ara (araucan): (embryonic stage 10, RNA in situ) PMID:24086746
- asp (abnormal spindle): (embryonic stage 11, RNA in situ) PMID:22814603
- Atet (ABC transporter expressed in trachea): (embryonic stage 11, RNA in situ); (embryonic stage 12, RNA in situ)
- bab2 (bric a brac 2): (embryonic stage 12, immunohistochemistry) PMID:18056427
- bero (belly roll): (embryonic stage 12, RNA in situ); (embryonic stage 11, RNA in situ)
- C15 (C15): (embryonic stage, RNA in situ) PMID:18067885
- Cap-D2 (CAP-D2 condensin subunit): (embryonic stage 11, RNA in situ) PMID:22814603
- caup (caupolican): (embryonic stage 11, RNA in situ) PMID:24086746; (embryonic stage 10, RNA in situ) PMID:24086746
- CG10479 (uncharacterized protein): (embryonic stage 12, RNA in situ); (embryonic stage 11, RNA in situ)
- CG4452 (uncharacterized protein): (embryonic stage 12, RNA in situ); (embryonic stage 11, RNA in situ)
- CG4829 (uncharacterized protein): (embryonic stage 11, RNA in situ); (embryonic stage 12, RNA in situ)
- CG5080 (uncharacterized protein): (embryonic stage 12, RNA in situ) PMID:22378636
- CG9743 (uncharacterized protein): (embryonic stage 11, RNA in situ); (embryonic stage 12, RNA in situ)
- CHES-1-like (Checkpoint suppressor 1-like): (embryonic stage 11, RNA in situ) PMID:22814603; (embryonic stage 12, RNA in situ) PMID:22378636; 1 more
- chn (charlatan): (embryonic stage 11, RNA in situ); (embryonic stage 12, RNA in situ)
- chrb (charybde): (embryonic stage 12, RNA in situ); (embryonic stage 11, RNA in situ)
- Doc1 (Dorsocross1): (embryonic stage 11, RNA in situ); (embryonic stage 12, RNA in situ)
- Doc3 (Dorsocross3): (embryonic stage 12, RNA in situ); (embryonic stage 11, RNA in situ)
- Dr (Drop): (embryonic stage 16, in situ reporter) PMID:11701128; (embryonic stage 14, in situ reporter) PMID:11701128; 5 more
- dysf (dysfusion): (embryonic stage 12, RNA in situ); (embryonic stage 11, RNA in situ)
- esg (escargot): (embryonic stage 11, RNA in situ) PMID:22814603
- eve (even skipped): (embryonic stage 12, RNA in situ); (embryonic stage 10, in situ reporter) PMID:18430414; 1 more
- Galphao (G protein alpha subunit o): (embryonic stage 11, RNA in situ) PMID:10352022
- GILT3 (Gamma-interferon-inducible lysosomal thiol reductase 3): (embryonic stage 11, RNA in situ); (embryonic stage 12, RNA in situ)
- Grip (Glutamate receptor interacting protein): (embryonic stage 11, RNA in situ); (embryonic stage 12, RNA in situ)
- Him (Holes in muscle): (embryonic stage 11, RNA in situ); (embryonic stage 12, RNA in situ)
- HnRNP-K (Heterogeneous nuclear ribonucleoprotein K): (embryonic stage 11, RNA in situ) PMID:22814603
- htl (heartless): (embryonic stage 12, RNA in situ); (embryonic stage 11, RNA in situ)
- jumu (jumeau): (embryonic stage 12, RNA in situ) PMID:22814603; (embryonic stage 12, RNA in situ) PMID:22378636; 3 more
- kon (kon-tiki): (embryonic stage 12, RNA in situ); (embryonic stage 11, RNA in situ)
- Mef2 (Myocyte enhancer factor 2): (embryonic stage 11, RNA in situ); (embryonic stage 12, in situ reporter) PMID:9034334; 7 more
- mid (midline): (embryonic stage 12, RNA in situ); (embryonic stage 11, RNA in situ); 1 more
- Miox (Myo-inositol oxygenase): (embryonic stage 11, RNA in situ); (embryonic stage 12, RNA in situ)
- mir-1 (mir-1 stem loop): (embryonic stage 12, RNA in situ) PMID:16330759; (embryonic stage 13, RNA in situ) PMID:16330759
- mthl5 (methuselah-like 5): (embryonic stage 12, RNA in situ); (embryonic stage 11, RNA in situ); 1 more
- Ndg (Nidogen): (embryonic stage 11, RNA in situ); (embryonic stage 12, RNA in situ); 1 more
- Nep4 (Neprilysin 4): (embryonic stage 16, RNA in situ) PMID:19880729; (embryonic stage 13, immunohistochemistry) PMID:19880729; 10 more
- Nhe2 (Na[+]/H[+] hydrogen exchanger 2): (embryonic stage 12, RNA in situ); (embryonic stage 11, RNA in situ)
- nop5 (nop5): (embryonic stage 12, RNA in situ); (embryonic stage 11, RNA in situ)
- nuf (nuclear fallout): (embryonic stage 13, RNA in situ) PMID:22814603; (embryonic stage 11, RNA in situ); 3 more
- numb (numb): (embryonic stage 13, RNA in situ) PMID:22814603; (embryonic stage 11, RNA in situ) PMID:22814603; 1 more
- odd (odd skipped): (embryonic stage 12, RNA in situ); (embryonic stage 11, RNA in situ)
- orion (orion): (embryonic stage 12, RNA in situ); (embryonic stage 11, RNA in situ)
- Pax (Paxillin): (embryonic stage 12, RNA in situ) PMID:11179695; (embryonic stage 12, RNA in situ); 2 more
- phu (phurba tashi): (embryonic stage 12, RNA in situ) PMID:22814603; (embryonic stage 11, RNA in situ) PMID:22814603; 1 more
- pnr (pannier): (embryonic stage 11, RNA in situ) PMID:12756184
- polo (polo): (embryonic stage 11, RNA in situ) PMID:22814603
- Pvf2 (PDGF- and VEGF-related factor 2): (embryonic stage 11, RNA in situ); (embryonic stage 12, RNA in situ)
- rau (rau): (embryonic stage 12, RNA in situ) PMID:22814603; (embryonic stage 11, RNA in situ) PMID:22814603; 1 more
- rho (rhomboid): (embryonic stage 12, RNA in situ); (embryonic stage 11, RNA in situ)
- rib (ribbon): (embryonic stage 11, RNA in situ); (embryonic stage 12, RNA in situ)
- rump (rumpelstiltskin): (embryonic stage 12, RNA in situ); (embryonic stage 11, RNA in situ)
- Smyd4-2 (SET and MYND domain containing, class 4, member 2): (embryonic stage 11, RNA in situ) PMID:18714374
- sn (singed): (embryonic stage 11, RNA in situ); (embryonic stage 12, RNA in situ)
- Socs36E (Suppressor of cytokine signaling at 36E): (embryonic stage 10, RNA in situ) PMID:21965617
- stg (string): (embryonic stage 12, RNA in situ) PMID:22814603; (embryonic stage 11, RNA in situ) PMID:22814603; 1 more
- Su(H) (Suppressor of Hairless): (embryonic stage 11, RNA in situ); (embryonic stage 12, RNA in situ)
- su(Hw) (suppressor of Hairy wing): (embryonic stage 12, RNA in situ); (embryonic stage 11, RNA in situ)
- Sur (Sulfonylurea receptor): (embryonic stage 12, RNA in situ) PMID:16882722
- tin (tinman): (embryonic stage 12, in situ reporter) PMID:9034334; (embryonic stage 15, immunohistochemistry) PMID:11701128; 16 more
- Traf4 (TNF-receptor-associated factor 4): (embryonic stage 12, RNA in situ) PMID:22814603; (embryonic stage 11, RNA in situ) PMID:22814603; 1 more
- Tre1 (Trapped in endoderm 1): (embryonic stage 11, RNA in situ); (embryonic stage 12, RNA in situ); 1 more
- tup (tailup): (embryonic stage 11, immunohistochemistry) PMID:19088091
- twi (twist): (embryonic stage 10, RNA in situ) PMID:21965617
- vkg (viking): (embryonic stage 11, RNA in situ); (embryonic stage 12, RNA in situ)
- wg (wingless): (embryonic stage 11, RNA in situ); (embryonic stage 12, RNA in situ)
- wgn (wengen): (embryonic stage 12, RNA in situ); (embryonic stage 11, RNA in situ)
- wls (wntless): (embryonic stage 12, RNA in situ); (embryonic stage 11, RNA in situ)
- Wnt4 (Wnt oncogene analog 4): (embryonic stage 10, RNA in situ) PMID:22371299
- zfh1 (Zn finger homeodomain 1): (embryonic stage 12, RNA in situ); (embryonic stage 11, RNA in situ)
